ZFYVE19
Homo sapiens, Harmonizome dataset Pathway Commons Protein-Protein Interactions

zinc finger, FYVE domain containing 19.  (NCBI Entrez Gene Database, 84936)

Link: http://www.ncbi.nlm.nih.gov/gene/84936
Set type: interacting protein
Association: protein-protein associations from low-throughput or high-throughput protein-protein interaction data
Measurement: association by data aggregation

Genes (42):
- UBE2D1 (ubiquitin conjugating enzyme E2 D1)
- PRDX5 (peroxiredoxin 5)
- YAP1 (Yes1 associated transcriptional regulator)
- UFM1 (ubiquitin fold modifier 1)
- UBA52 (ubiquitin A-52 residue ribosomal protein fusion product 1)
- UNK (unk zinc finger)
- TGM2 (transglutaminase 2)
- UBC (ubiquitin C)
- USP34 (ubiquitin specific peptidase 34)
- HTT (huntingtin)
- YWHAZ (tyrosine 3-monooxygenase/tryptophan 5-monooxygenase activation protein zeta)
- ATP6V1B2 (ATPase H+ transporting V1 subunit B2)
- UBE2B (ubiquitin conjugating enzyme E2 B)
- SEC24C (SEC24 homolog C, COPII component)
- USP9X (ubiquitin specific peptidase 9 X-linked)
- AHCYL1 (adenosylhomocysteinase like 1)
- UBE2C (ubiquitin conjugating enzyme E2 C)
- TYMS (thymidylate synthetase)
- IGBP1 (immunoglobulin binding protein 1)
- SULT1A1 (sulfotransferase family 1A member 1)
- UBE2A (ubiquitin conjugating enzyme E2 A)
- SFN (stratifin)
- VPS4B (vacuolar protein sorting 4 homolog B)
- UBXN7 (UBX domain protein 7)
- UBE4B (ubiquitination factor E4B)
- DSTN (destrin, actin depolymerizing factor)
- UBQLN4 (ubiquilin 4)
- ZDHHC17 (zDHHC palmitoyltransferase 17)
- HNF4A (hepatocyte nuclear factor 4 alpha)
- UBQLN2 (ubiquilin 2)
- UBA2 (ubiquitin like modifier activating enzyme 2)
- UCHL3 (ubiquitin C-terminal hydrolase L3)
- LAGE3 (L antigen family member 3)
- UBXN1 (UBX domain protein 1)
- TTC1 (tetratricopeptide repeat domain 1)
- G6PD (glucose-6-phosphate dehydrogenase)
- TTC9C (tetratricopeptide repeat domain 9C)
- VPS4A (vacuolar protein sorting 4 homolog A)
- UFC1 (ubiquitin-fold modifier conjugating enzyme 1)
- PAK2 (p21 (RAC1) activated kinase 2)
- CHMP4C (charged multivesicular body protein 4C)
- UBE2V2 (ubiquitin conjugating enzyme E2 V2)
